Organism: Bos taurus
Source: Gene Ontology annotations
Aspect: biological process
Evidence codes: IEA electronic annotation

Genes annotated directly (1):
- SLC26A7 (solute carrier family 26 member 7): involved in, IEA

GO term: nitrate transmembrane transport
The directed movement of nitrate into, out of or within a cell, or between cells, by means of some agent such as a transporter or pore.
Identifier: GO:0015706
Parent terms: is a transmembrane transport; is a nitrate import
